Organism: Homo sapiens
Source: miEAA, HMDD precursor

microRNAs (95):
hsa-let-7a-1, hsa-let-7a-2, hsa-let-7a-3, hsa-let-7a-5p, hsa-let-7b, hsa-let-7c, hsa-mir-100, hsa-mir-101-1, hsa-mir-101-2, hsa-mir-106b, hsa-mir-10b, hsa-mir-1246, hsa-mir-126, hsa-mir-1286, hsa-mir-129-2, hsa-mir-130a, hsa-mir-130b, hsa-mir-1322, hsa-mir-133a-1, hsa-mir-133a-2, hsa-mir-135b, hsa-mir-141, hsa-mir-143, hsa-mir-145, hsa-mir-146a,
hsa-mir-148a, hsa-mir-150, hsa-mir-151a, hsa-mir-155, hsa-mir-15a, hsa-mir-183, hsa-mir-185, hsa-mir-192, hsa-mir-193a, hsa-mir-196a-1, hsa-mir-196a-2, hsa-mir-196b, hsa-mir-199a-1, hsa-mir-199a-2, hsa-mir-19a, hsa-mir-200a, hsa-mir-200c, hsa-mir-203a, hsa-mir-205, hsa-mir-20a, hsa-mir-21, hsa-mir-210, hsa-mir-214, hsa-mir-22, hsa-mir-223,
hsa-mir-25, hsa-mir-26a-1, hsa-mir-26a-2, hsa-mir-27a, hsa-mir-27b, hsa-mir-28, hsa-mir-296, hsa-mir-29c, hsa-mir-301a, hsa-mir-302a, hsa-mir-302f, hsa-mir-30b, hsa-mir-31, hsa-mir-342, hsa-mir-34a, hsa-mir-34b, hsa-mir-34c, hsa-mir-373, hsa-mir-375, hsa-mir-425, hsa-mir-451a, hsa-mir-452, hsa-mir-454, hsa-mir-455, hsa-mir-486-1,
hsa-mir-499a, hsa-mir-502, hsa-mir-518b, hsa-mir-519c, hsa-mir-543, hsa-mir-548d-1, hsa-mir-548d-2, hsa-mir-574, hsa-mir-593, hsa-mir-617, hsa-mir-758, hsa-mir-766, hsa-mir-873, hsa-mir-92a-1, hsa-mir-92a-2, hsa-mir-92b, hsa-mir-93, hsa-mir-98, hsa-mir-99a, hsa-mir-99b

microRNA set: Esophageal Neoplasms
